Set: styrene
Species: Homo sapiens
Database: Harmonizome dataset GAD Gene-Disease Associations
Description: A vinylarene that is benzene carrying a vinyl group. It has been isolated from the benzoin resin produced by Styrax species. (Chemical Entities of Biological Interest Ontology, CHEBI_27452)
Set type: disease
Association: gene-disease associations curated from genetic association studies
Measurement: genetic association by data aggregation from genome-wide association and other genetic association studies

Genes (7):
- CYP1A2 (cytochrome P450 family 1 subfamily A member 2)
- EPHX1 (epoxide hydrolase 1)
- GSTT1 (glutathione S-transferase theta 1)
- CYP2E1 (cytochrome P450 family 2 subfamily E member 1)
- CYP3A4 (cytochrome P450 family 3 subfamily A member 4)
- GSTP1 (glutathione S-transferase pi 1)
- GSTM1 (glutathione S-transferase mu 1)
